# arcade cell

Organism: Pristionchus pacificus
Source: WormBase anatomy annotations

Interfacial (hypodermal) cells which connect the hypodermal epithelium of the lips to the pharyngeal epithelium, firmly binding the inner tissue (the pharynx) to the outer bodywall (the hypodermis).

Genes expressed here (1):
- Ppa-nas-6: WBPaper00066305

Identifier: WBbt:0005793
Parent terms: is a interfacial epithelial cell
